Organism: Homo sapiens
Source: Harmonizome

positive regulation of aldosterone metabolic process: BMP6, WNT4
  Any process that activates or increases the frequency, rate or extent of the chemical reactions and pathways involving aldosterone. (Gene Ontology, GO_0032346)
calcium ion export: SLC35G1, SLC8A3
  The directed movement of calcium ion out of a cell or organelle. (Gene Ontology, GO_1901660)
neurotransmitter receptor metabolic process: ACHE, AGRN, FNTA, NRG1
  The chemical reactions and pathways involving neurotransmitter receptors. (Gene Ontology, GO_0045213)
response to vitamin b6: KYNU
  Any process that results in a change in state or activity of a cell or an organism (in terms of movement, secretion, enzyme production, gene expression, etc.) as a result of a vitamin B6 stimulus. Vitamin B6 encompasses pyridoxal, pyridoxamine and pyridoxine and the active form, pyridoxal phosphate. (Gene Ontology, GO_0034516)
negative regulation of cgmp metabolic process: NHERF4
  Any process that stops, prevents, or reduces the frequency, rate or extent of the chemical reactions and pathways involving cGMP. (Gene Ontology, GO_0030824)
adenosine to inosine editing: ADAR, ADARB1, NUDT16
  The conversion of an adenosine residue to inosine in an RNA molecule by deamination. (Gene Ontology, GO_0006382)
negative regulation of neurofibrillary tangle assembly: SORL1
  Any process that stops, prevents or reduces the frequency, rate or extent of neurofibrillary tangle assembly. (Gene Ontology, GO_1902997)
spindle elongation: KIF23, PRC1
  The cell cycle process in which the distance is lengthened between poles of the spindle. (Gene Ontology, GO_0051231)
regulation of interleukin-3 biosynthetic process: FCER1A, SYK
  Any process that modulates the frequency, rate or extent of the chemical reactions and pathways resulting in the formation of interleukin-3. (Gene Ontology, GO_0045399)
dopamine biosynthetic process from tyrosine: TH
  The chemical reactions and pathways resulting in the formation of dopamine (3,4-dihydroxyphenylethylamine) from L-tyrosine, via the metabolic precursor 3,4-dihydroxy-L-phenylalanine (L-dopa). Dopamine is a catecholamine neurotransmitter and a metabolic precursor of norepinephrine and epinephrine. (Gene Ontology, GO_0006585)
negative regulation of collagen metabolic process: CIITA, CST3, IL6, PPARD, PPARG
  Any process that decreases the frequency, rate or extent of the chemical reactions and pathways resulting in the metabolism of collagen, any of a group of fibrous proteins of very high tensile strength that form the main component of connective tissue in animals. (Gene Ontology, GO_0010713)
synaptonemal complex disassembly: HSPA2
  The controlled breakdown of a synaptonemal complex. (Gene Ontology, GO_0070194)
snrna import into nucleus: SNUPN
  The directed movement of snRNA, small nuclear ribonucleic acid into the nucleus. (Gene Ontology, GO_0061015)
negative regulation of triglyceride biosynthetic process: FBXW7
  Any process that decreases the rate, frequency, or extent of triglyceride biosynthesis. Triglyceride biosynthesis is the collection of chemical reactions and pathways resulting in the formation of triglyceride, any triester of glycerol. (Gene Ontology, GO_0010868)
positive regulation of platelet activation: DMTN, PDPN, PLEK, PTPRJ, SELP, TLR4
  Any process that increases the rate or frequency of platelet activation. Platelet activation is a series of progressive, overlapping events triggered by exposure of the platelets to subendothelial tissue. (Gene Ontology, GO_0010572)
negative regulation of triglyceride catabolic process: APOC3, GPLD1, PIK3CG, PLIN5
  Any process that decreases the frequency, rate, or extent of the chemical reactions and pathways resulting in the breakdown of triglyceride. (Gene Ontology, GO_0010897)
sperm mitochondrion organization: NECTIN2, SEPTIN4
  A process that is carried out at the cellular level which results in the assembly, arrangement of constituent parts, or disassembly of sperm mitochondria; the process in which they take on their characteristic morphology; they are flattened, elongated, and arranged circumferentially into a tight helical coil around the tail-dense fibers of the mature sperm. (Gene Ontology, GO_0030382)
histone h4-k20 trimethylation: ARID4A, ARID4B, KMT5B, KMT5C
  The modification of histone H4 by addition of three methyl groups to lysine at position 20 of the histone. (Gene Ontology, GO_0034773)
follicular b cell differentiation: PLCG2
  The process in which a B cell in the spleen acquires the specialized features of a follicular B cell. Follicular B cells are major population of mature recirculating B cells in the spleen and are located in the B-cell follicle region. (Gene Ontology, GO_0002316)
threonine biosynthetic process: THNSL1, THNSL2
  The chemical reactions and pathways resulting in the formation of threonine (2-amino-3-hydroxybutyric acid), a polar, uncharged, essential amino acid found in peptide linkage in proteins. (Gene Ontology, GO_0009088)
metanephric distal tubule development: PKD2
  The process whose specific outcome is the progression of the metanephric distal tubule over time, from its formation to the mature structure. The metanephric distal tubule is a metanephric nephron tubule that begins at the metanephric macula densa and extends to the metanephric connecting tubule. (Gene Ontology, GO_0072235)
initiation of neural tube closure: KDM2B
  The process in which closure points are established at multiple points and along the neural rostrocaudal axis. (Gene Ontology, GO_0021993)
negative regulation of cell cycle checkpoint: AURKA, DDX39B, THOC1, THOC5
  Any process that stops, prevents or reduces the frequency, rate or extent of cell cycle checkpoint. (Gene Ontology, GO_1901977)
central nervous system myelin formation: ERCC2, TENM4, TLR2
  The process in which the wraps of cell membrane that constitute myelin are laid down around an axon by an oligodendrocyte in the central nervous system. (Gene Ontology, GO_0032289)
response to platinum ion: ALB, FECH
  Any process that results in a change in state or activity of a cell or an organism (in terms of movement, secretion, enzyme production, gene expression, etc.) as a result of a platinum stimulus. (Gene Ontology, GO_0070541)
regulation of mitotic cell cycle, embryonic: CTNNB1, E4F1, FZD3, HES1, PDGFB
  Any process that modulates the frequency, rate or extent of replication and segregation of genetic material in the embryo. (Gene Ontology, GO_0009794)
positive regulation of microtubule plus-end binding: MAPRE1, MAPRE3
  Any process that activates or increases the frequency, rate or extent of microtubule plus-end binding. (Gene Ontology, GO_1903033)
chromatin silencing at telomere: HAT1, SIRT2
  Repression of transcription of telomeric DNA by altering the structure of chromatin. (Gene Ontology, GO_0006348)
helper t cell chemotaxis: CCR2
  The directed movement of a helper T cell in response to an external stimulus. (Gene Ontology, GO_0035704)
positive regulation of negative chemotaxis: SLIT2
  Any process that activates or increases the frequency, rate or extent of the directed movement of a motile cell or organism towards a lower concentration in a concentration gradient of a specific chemical. (Gene Ontology, GO_0050924)

Collection: GO Biological Process Annotations 2015
